# TMEM62

Organism: Homo sapiens
Source: miEAA, miRTarBase mature

microRNAs (2):
- hsa-miR-361-5p
- hsa-miR-26b-5p
